Set: ZNF415 human tf ARCHS4 coexpression
Species: Homo sapiens
Database: Enrichr library ARCHS4 TFs Coexp
Set type: genes whose expression correlates most with the named gene across public RNA-seq samples
Resource: http://amp.pharm.mssm.edu/archs4

Genes (299):
AC005154.7, AC007040.11, AC007906.1, AC013264.1, AC016549.1, AC110926.4, AC156455.2, AC241377.1, ACVR2A, AKIP1, AKR1B10P2, AKR1B1P7, AL513412.1, ANGPT4, ANKS1B, ANKS4B, AP005901.1, AP006285.1, AP006285.2, ARHGEF33, ARHGEF38, ARL2-SNX15, ARL4AP1, ARPIN-AP3S2, ARX,
ATCAY, ATP1A4, ATP5MGL, ATP6V0D2, BAZ2B, BCRP7, BEX2, BEX3, C18orf32, C1orf167, C2orf81, C2orf92, C3orf80, CA13, CA5B, CADM1, CATIP, CAVIN4, CBX5, CCNB3P1, CCT6A2P, CD200, CDH7, CDKAL1, CEP57L1,
CFAP96, CFAP97D1, CH17-60O17.11, CHMP1B2P, CLCC1, CLCN1, CLPX, CNEP1R1, CORIN, COX11, COX16, CSTL1, CTA-331F8.1, CTB-50E14.5, CTC-250P20.2, CTC-281F24.3, CTC-398G3.1, CTD-2245F17.3, CTD-2325K12.1, CTD-2521M24.13, CTD-2554C21.2, CTD-3105H18.18, CTD-3233P19.8, CTSO, CYSLTR2,
DAAM1, DAB1, DCDC1, DCP1A, DMBT1L1, DPP6, DPYSL2, DZIP3, EIF4EP2, EIF4EP5, EIF4HP1, ELOBP4, ELP3, ENSAP2, ETNK1, FAM110B, FAM153B, FAM171B, FAM221A, FAM229B, FAXC, FBXO24, FEZ1, FRMD4B, FRRS1L,
FZD3, GAB1, GABARAPL2, GBA1LP, GLIPR1L2, GPR137C, GRAMD1C, GRAMD4P7, GSTA4, GTF2H5, HIKESHI, HSPA13, HTR1F, IFT38, IGHVII-44-2D, IZUMO2, KATNBL1, KB-1980E6.2, KBTBD6, KIF3A, KIR3DX1, KRTAP12-2, L3HYPDH, LCLAT1, LLNLF-187D8.1,
LRRC74BNL, MAGI2, MAP1B, MAP3K13, MEIS1, METTL17, METTL6, MKS1, MLF1, MLLT11, MMP16, MNAT1, MNS1, MORF4L1, MORN3, MPZL3, MRLN, MRPL50P2, MYEF2, MYL10, NDST4, NFIB, NICN1, NIPSNAP3B, NOL4L,
NREP, NUDT3, NXPH2, OLA1P1, OR7D2, PAK3, PCDHB1, PDE4C, PFN2, PHAX, PHF20, POGZ, POU5F1P6, PPIL6, PPP1R2, PPP1R9A, PRXL2C, PSMC1P10, PTCHD3, PTEN, PTF1A, PTK2, RAD52, RBBP4P1, RBM48,
RBM4B, RGS7, RIMKLB, RNLS, RO60, RP11-236P24.1, RP11-259P15.3, RP11-266L9.1, RP11-270M14.1, RP11-2I17.1, RP11-307A17.2, RP11-325E5.4, RP11-333E13.4, RP11-420K14.2, RP11-420K14.3, RP11-420K14.6, RP11-460G11.2, RP11-492D6.3, RP11-505K9.4, RP11-678L1.1, RP11-722G7.1, RP11-757G14.3, RP11-78H18.2, RP11-819M15.1, RP13-198D9.4,
RP5-1000K24.2, RPL31P58, RPL7P25, RPS24P17, RRN3P1, RUFY2, RUFY3, SBNO1, SCAPER, SCHIP1, SIMC1, SINHCAFP1, SKA2, SLC24A2, SLC25A34, SMARCE1, SMIM11B, SNTG1, SNX16, SOX11, SPATA7, SRGAP3, SRP19, SRSF9P1, SSBP2,
STXBP4, SUGT1, SUGT1P3, SUPV3L1, SUZ12P1, SYNDIG1, TADA1, TCP11X1, TCTN2, THG1L, TIA1, TM2D3, TMEM105, TMEM116, TMEM213, TMEM217, TMEM266, TMEM68, TMSB15B, TNFRSF19, TP53BP1, TPTE2P2, TRIM2, TRO, TRPV1,
TSPYL3, TTC3, TUBA1A, TUSC3, TUT4, UBE2B, UBE2W, UNC79, VAMP7, VSX1, WDR17, WDR47, WSB1, XKR9, YPEL1, YWHABP2, YWHAQP5, ZBED8L, ZC2HC1A, ZCWPW2, ZDHHC15, ZDHHC8BP, ZFAND1, ZFP2, ZFP82,
ZIK1P1, ZNF19, ZNF25, ZNF326, ZNF382, ZNF429, ZNF518A, ZNF519, ZNF527, ZNF564, ZNF566, ZNF568, ZNF626, ZNF627, ZNF630, ZNF660, ZNF669, ZNF713, ZNF773, ZNF776, ZNF781, ZNF829, ZNF969P, ZNF99
